# 18S rRNA (adenine(1779)-N(6)/adenine(1780)-N(6))-dimethyltransferase activity

Organism: Sus scrofa
Source: Gene Ontology annotations
Aspect: molecular function
Evidence codes: IEA electronic annotation

Catalysis of the reaction: 4 S-adenosyl-L-methionine + adenine(1779)/adenine(1780) in 18S rRNA = 4 S-adenosyl-L-homocysteine + N(6)-dimethyladenine(1779)/N(6)-dimethyladenine(1780) in 18S rRNA.

Genes annotated directly (1):
- DIMT1 (DIM1 rRNA methyltransferase and ribosome maturation factor): enables, IEA

Identifier: GO:0052909
Parent terms: is a rRNA (adenine-N6,N6-)-dimethyltransferase activity
